# keratin filament

Organism: Homo sapiens
Source: Harmonizome dataset GO Cellular Component Annotations 2023
Set type: cellular component
Association: gene-cellular component associations from curated gene annotations
Measurement: association by literature curation

A filament composed of acidic and basic keratins (types I and II), typically expressed in epithelial cells. The keratins are the most diverse classes of IF proteins, with a large number of keratin isoforms being expressed. Each type of epithelium always expresses a characteristic combination of type I and type II keratins. (Gene Ontology, GO_0045095)

Genes (40):
CSNK1A1 EPPK1 FBF1 GPER1 KRT1 KRT10 KRT13 KRT14 KRT16 KRT17 KRT18 KRT2 KRT25 KRT3 KRT36 KRT4 KRT5 KRT6A KRT6B KRT7 KRT71 KRT72 KRT73 KRT74 KRT75
KRT76 KRT77 KRT78 KRT79 KRT8 KRT80 KRT81 KRT82 KRT83 KRT84 KRT85 KRT86 KRT9 SACK1H TCHP

Link: http://amigo.geneontology.org/amigo/term/GO:0045095
